chondroitin sulfate biosynthetic process
Homo sapiens, Harmonizome dataset GO Biological Process Annotations 2023

The chemical reactions and pathways resulting in the formation of chondroitin sulfate, any member of a group of 10-60 kDa glycosaminoglycans, widely distributed in cartilage and other mammalian connective tissues, the repeat units of which consist of beta-(1,4)-linked D-glucuronyl beta-(1,3)-N-acetyl-D-galactosamine sulfate. (Gene Ontology, GO_0030206)

Link: http://amigo.geneontology.org/amigo/term/GO_0030206
Set type: biological process
Association: gene-biological process associations from curated gene annotations
Measurement: association by literature curation

Genes (14):
- CSGALNACT2 (chondroitin sulfate N-acetylgalactosaminyltransferase 2)
- CHPF2 (chondroitin polymerizing factor 2)
- CHPF (chondroitin polymerizing factor)
- CHST11 (carbohydrate sulfotransferase 11)
- CHST7 (carbohydrate sulfotransferase 7)
- CSGALNACT1 (chondroitin sulfate N-acetylgalactosaminyltransferase 1)
- UGDH (UDP-glucose 6-dehydrogenase)
- CHST12 (carbohydrate sulfotransferase 12)
- CHST15 (carbohydrate sulfotransferase 15)
- CHST3 (carbohydrate sulfotransferase 3)
- CHST9 (carbohydrate sulfotransferase 9)
- CHSY3 (chondroitin sulfate synthase 3)
- CHST13 (carbohydrate sulfotransferase 13)
- CHSY1 (chondroitin sulfate synthase 1)
